Organism: Xenopus tropicalis
Source: Alliance of Genome Resources disease annotations
Evidence codes: IEA electronic annotation

Associated genes (1):
- rasgrp2 (RAS guanyl releasing protein 2 (calcium and DAG-regulated)): implicated via orthology, IEA based on RASGRP2 (Hsa)

Disease: platelet-type bleeding disorder 18
A blood platelet disease characterized by autosomal recessive inheritance of mucocutaneous bleeding, prolonged and severe epistaxis, hematomas and bleeding after tooth extraction that has material basis in homozygous mutation in the RASGRP2 gene on chromosome 11q13.
Identifier: DOID:0111051
Synonyms: BDPLT18; bleeding disorder due to calcium- and DAG-regulated guanine exchange factor-1 deficiency; bleeding disorder due to CalDAG-GEFI deficiency; RASGRP2-related condition
Parent terms: is a autosomal recessive disease; is a blood platelet disease; is a Inherited Blood Coagulation Disease; is a Hemorrhage
